Organism: Homo sapiens
Source: Gene Ontology annotations
Aspect: biological process
Evidence codes: IDA direct assay

Genes annotated directly (3):
- SLC27A2 (solute carrier family 27 member 2): involved in, IDA PMID:10198260
- HACL1 (2-hydroxyacyl-CoA lyase 1): involved in, IDA PMID:21708296; IDA PMID:28289220
- PHYH (phytanoyl-CoA 2-hydroxylase): involved in, IDA PMID:10744784

Further genes annotated to more specific terms (1):
- ABCD3 (ATP binding cassette subfamily D member 3)

GO term: methyl-branched fatty acid metabolic process
The chemical reactions and pathways involving methyl-branched fatty acids, aliphatic monocarboxylic acids with methyl branches on the main chain.
Identifier: GO:0097089
Synonyms: methyl-branched fatty acid metabolism
Parent terms: is a fatty acid metabolic process
Child terms with annotated genes: phytanic acid metabolic process (2)
